Organism: Homo sapiens
Source: Gene Ontology annotations
Aspect: biological process
Evidence codes: IBA biological aspect of ancestor; IC inferred by curator; IDA direct assay; IEA electronic annotation; IEP expression pattern; IGI genetic interaction; IMP mutant phenotype; ISS sequence or structural similarity; NAS non-traceable author statement; TAS traceable author statement

Genes annotated directly (102):
- PRDX3 (peroxiredoxin 3): involved in, IMP PMID:18195003; IBA
- PSMC2 (proteasome 26S subunit, ATPase 2): involved in, NAS PMID:35858375
- KRT1 (keratin 1): involved in, NAS PMID:11549596
- PSME3 (proteasome activator subunit 3): involved in, NAS PMID:35858375
- TXNIP (thioredoxin interacting protein): involved in, IDA PMID:17603038; IBA; IEA
- SRXN1 (sulfiredoxin 1): involved in, IDA PMID:15448164; IEA
- GCLM (glutamate-cysteine ligase modifier subunit): involved in, IDA PMID:10395918; IEA
- PSMD11 (proteasome 26S subunit, non-ATPase 11): involved in, NAS PMID:35858375
- OGG1 (8-oxoguanine DNA glycosylase): involved in, IDA PMID:17148573
- PSMA7 (proteasome 20S subunit alpha 7): involved in, IDA PMID:34702852; NAS PMID:35858375; IEA
- NAPRT (nicotinate phosphoribosyltransferase): involved in, IMP PMID:17604275
- ERCC3 (ERCC excision repair 3, TFIIH core complex helicase subunit): involved in, IMP PMID:17614221
- PNKP (polynucleotide kinase 3'-phosphatase): involved in, IDA PMID:10446192
- GSS (glutathione synthetase): involved in, TAS PMID:465367
- PSMB6 (proteasome 20S subunit beta 6): involved in, IDA PMID:34702852; NAS PMID:35858375
- PSMD7 (proteasome 26S subunit, non-ATPase 7): involved in, NAS PMID:35858375
- SEM1 (SEM1 26S proteasome subunit): involved in, NAS PMID:35858375
- CHRNA4 (cholinergic receptor nicotinic alpha 4 subunit): involved in, IMP PMID:16332175
- LRRK2 (leucine rich repeat kinase 2): involved in, IMP PMID:19692353
- OXSR1: involved in, TAS PMID:10083736; IEA
- ATE1 (arginyltransferase 1): involved in, IDA PMID:34893540
- GCLC (glutamate-cysteine ligase catalytic subunit): involved in, IDA PMID:10395918; IDA PMID:11972604; IEA
- THG1L (tRNA-histidine guanylyltransferase 1 like): involved in, IDA PMID:25008184
- PSMA1 (proteasome 20S subunit alpha 1): involved in, IDA PMID:34702852; NAS PMID:35858375; IEA
- PDLIM1 (PDZ and LIM domain 1): involved in, TAS PMID:8522188
- PRDX2 (peroxiredoxin 2): involved in, NAS PMID:11904290; IMP PMID:12943237; IBA
- ETFDH (electron transfer flavoprotein dehydrogenase): involved in, ISS; IEA
- PARK7 (Parkinsonism associated deglycase): involved in, IBA; IEA
- ERCC2 (ERCC excision repair 2, TFIIH core complex helicase subunit): involved in, IMP PMID:17614221
- PRDX6 (peroxiredoxin 6): involved in, IMP PMID:10893423
- RGS14 (regulator of G protein signaling 14): involved in, ISS; IEA
- LPO (lactoperoxidase): involved in, NAS PMID:8964511; IEA
- PSMD4 (proteasome 26S subunit ubiquitin receptor, non-ATPase 4): involved in, NAS PMID:35858375
- IPCEF1 (interaction protein for cytohesin exchange factors 1): involved in, ISS PMID:11320098
- FOXO4 (forkhead box O4): involved in, IDA PMID:36075446
- PSMC1 (proteasome 26S subunit, ATPase 1): involved in, NAS PMID:35858375
- HMOX1 (heme oxygenase 1): involved in, IMP PMID:9884342; IBA
- PSME1 (proteasome activator subunit 1): involved in, NAS PMID:35858375
- PSMC3 (proteasome 26S subunit, ATPase 3): involved in, NAS PMID:35858375
- CYGB (cytoglobin): involved in, IEA; ISS PMID:11320098
- MAPK8 (mitogen-activated protein kinase 8): involved in, IDA PMID:22966201
- ERCC8 (ERCC excision repair 8, CSA ubiquitin ligase complex subunit): involved in, IDA PMID:11782547; IMP PMID:17297471
- PSMD13 (proteasome 26S subunit, non-ATPase 13): involved in, NAS PMID:35858375
- PSMA5 (proteasome 20S subunit alpha 5): involved in, IDA PMID:34702852; NAS PMID:35858375; IEA
- PSMA4 (proteasome 20S subunit alpha 4): involved in, IDA PMID:34702852; NAS PMID:35858375; IEA
- ERCC1 (ERCC excision repair 1, endonuclease non-catalytic subunit): involved in, IMP PMID:17614221; IMP PMID:9256505
- PSMC6 (proteasome 26S subunit, ATPase 6): involved in, NAS PMID:35858375
- KCMF1 (potassium channel modulatory factor 1): involved in, IDA PMID:34893540
- SELENOP (selenoprotein P): involved in, TAS PMID:2037562
- VNN1 (vanin 1): involved in, TAS PMID:17145956
- ANGPTL7 (angiopoietin like 7): involved in, TAS PMID:8026862
- MPO (myeloperoxidase): involved in, TAS PMID:2829220; TAS PMID:2903767; IEA
- MBL2 (mannose binding lectin 2): involved in, NAS PMID:11549596
- STK25 (serine/threonine kinase 25): involved in, TAS PMID:8887545
- ATOX1 (antioxidant 1 copper chaperone): involved in, TAS PMID:9430722; IEA
- PSMC4 (proteasome 26S subunit, ATPase 4): involved in, NAS PMID:35858375
- PSMD6 (proteasome 26S subunit, non-ATPase 6): involved in, NAS PMID:35858375
- BANF1 (barrier to autointegration nuclear assembly factor 1): involved in, IDA PMID:31796734
- PSMB2 (proteasome 20S subunit beta 2): involved in, IDA PMID:34702852; NAS PMID:35858375
- PSMD8 (proteasome 26S subunit, non-ATPase 8): involved in, NAS PMID:35858375
- DGKK (diacylglycerol kinase kappa): involved in, IDA PMID:16210324
- TRIM25 (tripartite motif containing 25): involved in, IDA PMID:36075446
- PSMB1 (proteasome 20S subunit beta 1): involved in, IDA PMID:34702852; NAS PMID:35858375
- SCARA3 (scavenger receptor class A member 3): involved in, TAS PMID:9580669
- PSMD14 (proteasome 26S subunit, non-ATPase 14): involved in, NAS PMID:35858375
- PSME2 (proteasome activator subunit 2): involved in, NAS PMID:35858375
- ADRM1 (ADRM1 26S proteasome ubiquitin receptor): involved in, NAS PMID:35858375
- NUDT1 (nudix hydrolase 1): involved in, TAS PMID:8226881
- PRDX5 (peroxiredoxin 5): involved in, IDA PMID:10514471; IDA PMID:10521424
- PSIP1 (PC4 and SRSF1 interacting protein 1): involved in, ISS; IEA
- NFE2L2 (NFE2 like bZIP transcription factor 2): involved in, IDA PMID:36075446
- PSMA3 (proteasome 20S subunit alpha 3): involved in, IDA PMID:34702852; NAS PMID:35858375; IEA
- ATM (ATM serine/threonine kinase): involved in, IC (part of response to starvation; part of positive regulation of autophagosome assembly) PMID:37943659
- NQO1 (NAD(P)H quinone dehydrogenase 1): involved in, IEP PMID:21636573; IEA
- GPX4 (glutathione peroxidase 4): involved in, IEA; ISS
- PSMB7 (proteasome 20S subunit beta 7): involved in, IDA PMID:34702852; NAS PMID:35858375
- RIPK1 (receptor interacting serine/threonine kinase 1): involved in, IMP (occurs in cardiac myoblast; occurs in late embryo) PMID:20550618; IEA
- PINK1 (PTEN induced kinase 1): involved in, IGI with BAG5 PMID:24475098
- ERCC6 (ERCC excision repair 6, chromatin remodeling factor): acts upstream of or within, IGI with ABL1 PMID:17626041 | involved in, IDA PMID:16107709
- PSMB4 (proteasome 20S subunit beta 4): involved in, IDA PMID:34702852; NAS PMID:35858375
- OXR1 (oxidation resistance 1): involved in, NAS PMID:11114193; IBA
- PSMA6 (proteasome 20S subunit alpha 6): involved in, IDA PMID:34702852; NAS PMID:35858375; IEA
- PSMA2 (proteasome 20S subunit alpha 2): involved in, IDA PMID:34702852; NAS PMID:35858375; IEA
- NXNL1 (nucleoredoxin like 1): involved in, IDA PMID:21079812; IEA
- MICB (MHC class I polypeptide-related sequence B): involved in, IDA PMID:11287116
- MSRA (methionine sulfoxide reductase A): involved in, TAS PMID:10452521
- PSMD12 (proteasome 26S subunit, non-ATPase 12): involved in, NAS PMID:35858375
- SIRT1 (sirtuin 1): involved in, IDA PMID:14976264; IDA PMID:35626727
- PSMD3 (proteasome 26S subunit, non-ATPase 3): involved in, NAS PMID:35858375
- TRIM32 (tripartite motif containing 32): involved in, IDA (part of response to starvation; part of positive regulation of autophagosome assembly) PMID:37943659
- PSMB5 (proteasome 20S subunit beta 5): involved in, IDA PMID:34702852; NAS PMID:35858375; IEA
- CHEK2 (checkpoint kinase 2): involved in, IDA (part of response to starvation; part of positive regulation of autophagosome assembly) PMID:37943659
- UBR4 (ubiquitin protein ligase E3 component n-recognin 4): involved in, IDA PMID:34893540
- PSMD2 (proteasome 26S subunit ubiquitin receptor, non-ATPase 2): involved in, NAS PMID:35858375
- C19orf12 (chromosome 19 open reading frame 12): involved in, IMP PMID:26136767
- PSMD1 (proteasome 26S subunit, non-ATPase 1): involved in, NAS PMID:35858375
- PSMC5 (proteasome 26S subunit, ATPase 5): involved in, NAS PMID:35858375
- ABL1 (ABL proto-oncogene 1, non-receptor tyrosine kinase): acts upstream of or within, IGI with ERCC6 PMID:17626041
- ALDH3B1 (aldehyde dehydrogenase 3 family member B1): acts upstream of or within, IDA PMID:20699116
- PSMB3 (proteasome 20S subunit beta 3): involved in, IDA PMID:34702852; NAS PMID:35858375
- RBPMS (RNA binding protein, mRNA processing factor): involved in, IMP PMID:26347403
- SELENOK (selenoprotein K): involved in, IMP PMID:16962588

Genes annotated directly: involved in, IBA (6):
HMOX2, MEAK7, NCOA7, PRDX1, PRDX4, TLDC2

Genes annotated directly: involved in, IEA (42):
- ALAD (aminolevulinate dehydratase)
- BLOC1S6 (biogenesis of lysosomal organelles complex 1 subunit 6)
- CA3 (carbonic anhydrase 3)
- CAT (catalase)
- DUOX1 (dual oxidase 1)
- DUOX2 (dual oxidase 2)
- EPX (eosinophil peroxidase)
- FBN1 (fibrillin 1)
- FGF8 (fibroblast growth factor 8)
- GPX1 (glutathione peroxidase 1)
- GPX2 (glutathione peroxidase 2)
- GPX3 (glutathione peroxidase 3)
- GPX5 (glutathione peroxidase 5)
- GPX6 (glutathione peroxidase 6)
- GPX7 (glutathione peroxidase 7)
- GPX8 (glutathione peroxidase 8 (putative))
- HAO1 (hydroxyacid oxidase 1)
- JAK2 (Janus kinase 2)
- LCN2 (lipocalin 2)
- MAP2K1 (mitogen-activated protein kinase kinase 1)
- MMP14 (matrix metallopeptidase 14)
- MMP2 (matrix metallopeptidase 2)
- MSRB2 (methionine sulfoxide reductase B2)
- MSRB3 (methionine sulfoxide reductase B3)
- MT-CO1 (mitochondrially encoded cytochrome c oxidase I)
- MT-ND3 (mitochondrially encoded NADH dehydrogenase 3)
- MT3 (metallothionein 3)
- PCNA (proliferating cell nuclear antigen)
- PSMA8 (proteasome 20S subunit alpha 8)
- PTGS1 (prostaglandin-endoperoxide synthase 1)
- PTGS2 (prostaglandin-endoperoxide synthase 2)
- PXDN (peroxidasin)
- PXDNL (peroxidasin like)
- SLC23A2 (solute carrier family 23 member 2)
- SOD1 (superoxide dismutase 1)
- SOD2 (superoxide dismutase 2)
- TAT (tyrosine aminotransferase)
- TOR1A (torsin family 1 member A)
- TP53 (tumor protein p53)
- TPO (thyroid peroxidase)
- UCN (urocortin)
- USP25 (ubiquitin specific peptidase 25)

Genes annotated directly: involved in, ISS (5):
LIAS, CYB5B, PRNP, AKT1, PRKN

Complexes and other annotated entities (6):
- 19S-20S-PA28-alphabeta hybrid proteasome complex: involved in, NAS PMID:35858375
- 19S-20S-PA28-gamma hybrid proteasome complex: involved in, NAS PMID:35858375
- 20S proteasome complex: involved in, IDA PMID:34702852
- hsa-miR-155-5p: involved in, IDA (occurs in cardiac myoblast; occurs in late embryo) PMID:20550618
- PA28-alphabeta double-capped 20S proteasome complex: involved in, NAS PMID:35858375
- PA28-alphabeta single-capped 20S proteasome complex: involved in, NAS PMID:35858375

Further genes annotated to more specific terms (213):
AGAP3, G6PD, SIRPA, TNFAIP3, MYB, HSP90AA1, KLF4, MAP2K4, NET1, CAMKK2, COA8, TPM1, NUDT2, ZC3H12A, RELA, PRKCD, SESN2, S100A7, HBB, HSPA1B, BAK1, KLF2, ROMO1, ALB, PPP5C,
MAPK13, PAM, HBA1, PDK2, KAT2B, PPIA, XRCC1, CRK, NPPA, CUL1, KCNA5, ZNF580, BECN1, MAP1LC3A, CD36, RBX1, EIF2S1, UCP1, VKORC1L1, HIF1A, EEF2, FOXP3, HSPA1A, STK24, CBX8,
HDAC6, CASP3, CAPN2, GSR, GSTP1, RBM11, CRYAB, NFE2L1, MIR34A, WNT16, PEX5, DHRS2, PEX14, KEAP1, UCP3, HTRA2, ATF2, PPEF2, AQP1, CHUK, PXN, SLC8A1, ARNT, PNPT1, MB,
SNCA, TACR1, RNF112, RIPK3, CCS, MAPK7, MGST1, PEX12, MIRLET7B, PTPRN, CYP1B1, SLC4A11, PML, HP, STX4, PRKAA2, FXN, ATF4, RLIG1, DAPK1, SRC, TXNRD2, ADPRS, APOE, CIAPIN1,
PEX2, EDNRA, STAU2, PDGFD, SIN3A, SP1, IL6, TBC1D24, MIR103A1, AMBP, MAP3K5, GAS5, HYAL2, ETV5, FANCC, TOP2B, CHCHD2, CFL1, ERN1, PRKCA, BRF2, ABCC1, PLA2R1, BNIP3, LONP1,
FABP1, SELENOS, TXN, AIFM1, MAPT, PENK, TET1, FOXO1, PPIF, PLK3, MGAT3, PLEKHA1, AIF1, MDM2, PDGFRA, SIRT2, PPARGC1A, RAD52, RHOB, PRR5L, FBXO31, CUL3, COL1A1, STAU1, PRKD1,
PRKAA1, FOXO3, PEX10, PYCR1, PKD2, MAPK9, PDCD10, SETX, BTK, STX2, ERCC6L2, TRPA1, FER, PEX13, CRYGD, STK26, ECT2, EDN1, CDK1, ABL2, SLC11A2, ENDOG, ATP13A2, NDOR1, APOD,
SCGB1A1, PTPRK, AREG, ANKZF1, APOA4, OSER1, NOS3, FYN, PJVK, HM13, PARP1, MIR135A1, TMEM161A, PYROXD1, CD38, MMP3, GPR37L1, IL18RAP, FOS, GPR37, ERMP1, MIR107, SLC25A24, DUSP1, SUMO4,
PYCR2, ADAM9, MT-ND5, RPS3, TRPM2, SOD3, VRK2, IL18BP, BMAL1, ATP7A, HYAL1, XBP1, UCP2

GO term: response to oxidative stress
Any process that results in a change in state or activity of a cell or an organism (in terms of movement, secretion, enzyme production, gene expression, etc.) as a result of oxidative stress, a state often resulting from exposure to high levels of reactive oxygen species, e.g. superoxide anions, hydrogen peroxide (H2O2), and hydroxyl radicals.
Identifier: GO:0006979
Parent terms: is a response to stress
Child terms with annotated genes: response to reactive oxygen species (154); response to hydroperoxide (14); cellular response to oxidative stress (212); detection of oxidative stress (1); response to photooxidative stress (1)
